Organism: Homo sapiens
Source: ChEA3 tissue library, osteoblast
Content: genes co-expressed with the factor in samples of this tissue

Co-expressed genes (300):
PAFAH1B1, MMGT1, C22orf23, METTL4, RDX, ADSS2, ZMYND11, ELMO2, PRKD3, KMT5B, CTTNBP2NL, STK17A, PSAT1, TSTD2, RP11-835E18.4, SSUH2, AFAP1, AMMECR1L, LATS1, FSTL1, FOXJ2, ABHD13, ZBTB5, KRAS, ZFP69,
RP11-795F19.5, ZIC4, CCN2, PDIK1L, FCF1P2, PABIR1, SOS2, MAPK1, RNF19A, AUTS2, SLC1A4, ZSCAN21, MN1, MFAP3, XPNPEP1, TRMT13, INSYN1, RAB14, ZNF507, DESI2, ZNF592, TMX3, TRPA1, TOR1B, NOD1,
CD58, ANKRD50, PPP3CB, KLHL42, VN1R83P, WASF2, MTHFD1L, ASNS, FZD7, SLC37A3, AKT3, HEATR6, PARVA, TMEM168, DPP8, WDR82, KIAA0232, GAREM1, KLHL9, ZFP37, AZIN1, FNBP1, KBTBD7, ZNF565, VPS36,
GHR, SGPL1, FLRT3, HIVEP1, LRSAM1, MBTPS2, SGMS2, PDPK1, OTUD4, SLC38A1, FHL1, PRKACB, LPGAT1, HECTD2, IGLV5-52, SDC2, FKTN, TMEM87A, RC3H2, ZNF134, KLHL20, BMPR2, SLC9A6, SLC38A2, DSTNP1,
IPO8, MTMR9, ZNF582, PRDM2, MARS1, ZNF41, MBLAC2, KAZN, BACE1, KIF1B, AC069282.6, ROCK2, FAR1, ZBTB14, SYNJ1, PRRX1, PIGK, UBTD2, MYLK4, RAB3GAP1, ATG4C, CMKLR1, CAMSAP2, ZNF615, RIMKLB,
ELMOD2, MBP, DNAH10OS, MMP16, RP11-266L9.6, ZHX1, ZNF664, KCND3, RNF139, ZNF300P1, RALGAPB, DACT1, BAG5, PLXNA2, SCAF11, ZIC1, HIPK1, RBAK, ARHGAP21, PJA2, ZKSCAN2, PRPS1P2, ZBTB6, MAN2A1, YY2,
ATRN, LANCL1, CTD-2623N2.3, GPCPD1, PRR5L, PPP1R15B, NEO1, OCLM, ANO6, ABCD3, RP11-295P9.13, FHIP2A, TMEM267, ZDHHC17, OR2C3, ZNF649, DUSP8, ZBED3, ZNF17, ATF7, SLC35A5, TGFBR1, PIWIL4, KIF28P, DRD1,
ATF6, RP3-468K18.6, ALCAM, MAN1A2, XPOT, FARP1, VCPKMT, PITPNB, NCKAP1, DLGAP4, NAP1L3, UTP14C, UBXN4, ADNP, WDR47, CNTNAP5, TLCD4-RWDD3, KLF6, VCL, ARHGAP35, PLEKHG4, FPGT, PCDHB15, ARHGEF2, TM9SF2,
ZNF155, CASTOR1, EDIL3, DPY19L3, GALNT1, TMOD3, SEC24B, ZNF146, IGF1R, ATAD1, CDH12P2, MYNN, ATXN1L, TRAF5, CHRD, TEAD1, NCOA7, FAN1, NHSL2, ID4, DAG1, DGKD, CTD-2010I16.1, RANBP6, USP25,
MARCHF7, CTNNA1, TMOD2, VCAN, ZNF45, ZFP28, HCFC2, THUMPD3, SYPL1, DICER1, HEATR5A, SMURF1, LRRC39, LGALS2, GPX8, ZNF502, NAB1, ZNF300, STX2, ABCB10, FBXO11, SIPA1L1, ADAMTS2, CRTC3, FBXW11,
TCEA1, CXXC5, C5orf24, EIF3EP1, WDR41, ZNF551, OVGP1, SSPN, GORAB, ZNF25, GALNT2, KLF3, ZNF398, ZNF304, BMS1P3, ARHGAP23, WASL, NACAD, C21orf140, ODR4, KDM1B, RP4-816N1.8, RP11-214K3.5, ATG9A, PGAP1,
LMBRD1, DOK6, ARFIP1, GNB4, IL18RAP, CTCF, GSK3B, ZKSCAN8P1, STAM2, SARS1, RCBTB2, CLOCK, RAB30, C11orf87, ZNF597, PTPN21, RP11-546B8.3, ELOCP19, SEPTIN2, SLC4A4, OSTCP1, ATPSCKMT, CPE, DPY19L2P5, ELP1

Transcription factor: ZNF34 (zinc finger protein 34)
